lymphopenia; scid; severe combined immunodeficiency
Homo sapiens, Harmonizome dataset GAD Gene-Disease Associations

disease cluster belonging to disease group unknown (Genetic Association Database)

Set type: disease
Association: gene-disease associations curated from genetic association studies
Measurement: genetic association by data aggregation from genome-wide association and other genetic association studies

Genes (9):
- ADA (adenosine deaminase)
- AR (androgen receptor)
- DCLRE1C (DNA cross-link repair 1C)
- IL2RG (interleukin 2 receptor subunit gamma)
- IL7R (interleukin 7 receptor)
- JAK3 (Janus kinase 3)
- PTPRC (protein tyrosine phosphatase receptor type C)
- RAG1 (recombination activating 1)
- RAG2 (recombination activating 2)
